Organism: Rattus norvegicus
Source: Alliance of Genome Resources disease annotations
Evidence codes: IEA electronic annotation

Associated genes (2):
- Avpr1b (arginine vasopressin receptor 1B): marker via orthology, IEA based on AVPR1B (Hsa)
- Usp8 (ubiquitin specific peptidase 8): implicated via orthology, IEA based on USP8 (Hsa)

Disease: ACTH-secreting pituitary adenoma
A functioning pituitary adenoma that characterized by excess cortisol a primary cause of Cushing's syndrome.
Identifier: DOID:7004
Synonyms: ACTH Producing Pituitary Adenoma; ACTH-producing pituitary adenomas; ACTH-Secreting Pituitary Adenomas; Corticotroph Adenoma; Corticotroph Adenomas; corticotropinoma
Parent terms: is a functioning pituitary adenoma
